Organism: Pseudomonas aeruginosa PAO1
Source: Gene Ontology annotations
Aspect: biological process
Evidence codes: IMP mutant phenotype

Genes annotated directly (1):
- phr (deoxyribodipyrimidine photolyase): involved in, IMP PMID:11282583

GO term: UV protection
Any process in which an organism or cell protects itself from ultraviolet radiation (UV), which may also result in resistance to repeated exposure to UV.
Identifier: GO:0009650
Synonyms: ultraviolet protection
Parent terms: is a response to UV
